Organism: Saccharomyces cerevisiae S288C
Source: Saccharomyces Genome Database phenotype annotations

Genes whose perturbation gives this phenotype (1):
- MCO10 (Mco10p): null, classical genetics, 2-fold increase in the mitochondrial ATP synthesis rate in the presence of 2.5 µg/ml oligomycin rela PMID:36882574

Phenotype: protein activity: increased (oligomycin)
Parent terms: is a protein activity: increased
